# TG(20:4(5Z,8Z,11Z,14Z)/24:1(15Z)/20:4(5Z,8Z,11Z,14Z))

Organism: Homo sapiens
Source: Harmonizome dataset HMDB Metabolites of Enzymes
Set type: metabolite
Association: protein-metabolite associations by manual literature curation
Measurement: association by literature curation

Genes (34):
- MTTP (microsomal triglyceride transfer protein)
- PLB1 (phospholipase B1)
- APOA1 (apolipoprotein A1)
- DGAT2 (diacylglycerol O-acyltransferase 2)
- MOGAT2 (monoacylglycerol O-acyltransferase 2)
- LPL (lipoprotein lipase)
- MOGAT3 (monoacylglycerol O-acyltransferase 3)
- LIPA (lipase A, lysosomal acid type)
- PNPLA4 (patatin like domain 4, phospholipase and triacylglycerol lipase)
- PNLIPRP1 (pancreatic lipase related protein 1)
- CETP (cholesteryl ester transfer protein)
- APOA4 (apolipoprotein A4)
- LIPC (lipase C, hepatic type)
- APOA5 (apolipoprotein A5)
- LIPF (lipase F, gastric type)
- CD36 (CD36 molecule (CD36 blood group))
- SLC27A1 (solute carrier family 27 member 1)
- PNLIP (pancreatic lipase)
- APOC3 (apolipoprotein C3)
- CPT1A (carnitine palmitoyltransferase 1A)
- APOB (apolipoprotein B)
- CES1 (carboxylesterase 1)
- P4HB (prolyl 4-hydroxylase subunit beta)
- CPT1B (carnitine palmitoyltransferase 1B)
- DGAT1 (diacylglycerol O-acyltransferase 1)
- PNLIPRP2 (pancreatic lipase related protein 2 (gene/pseudogene))
- MOGAT1 (monoacylglycerol O-acyltransferase 1)
- LIPG (lipase G, endothelial type)
- APOE (apolipoprotein E)
- CEL (carboxyl ester lipase)
- CPT2 (carnitine palmitoyltransferase 2)
- LIPE (lipase E, hormone sensitive type)
- PNPLA3 (patatin like domain 3, 1-acylglycerol-3-phosphate O-acyltransferase)
- MGLL (monoglyceride lipase)

Link: http://www.hmdb.ca/metabolites/HMDB54166
